# histamine receptor activity (GO:0004969)

Organism: Homo sapiens
Source: miEAA, GO Annotations indirect mature

microRNAs (64):
hsa-miR-1193, hsa-miR-1224-3p, hsa-miR-124-3p, hsa-miR-1245a, hsa-miR-125a-5p, hsa-miR-125b-5p, hsa-miR-1295b-3p, hsa-miR-130b-5p, hsa-miR-148b-3p, hsa-miR-1827, hsa-miR-1910-3p, hsa-miR-192-5p, hsa-miR-1976, hsa-miR-212-5p, hsa-miR-2392, hsa-miR-2467-3p, hsa-miR-29a-5p, hsa-miR-324-5p, hsa-miR-335-3p, hsa-miR-335-5p, hsa-miR-338-3p, hsa-miR-345-3p, hsa-miR-3612, hsa-miR-3613-3p, hsa-miR-377-5p,
hsa-miR-378a-5p, hsa-miR-3920, hsa-miR-4257, hsa-miR-4282, hsa-miR-4319, hsa-miR-433-3p, hsa-miR-4454, hsa-miR-455-3p, hsa-miR-4695-5p, hsa-miR-4726-3p, hsa-miR-4731-5p, hsa-miR-4732-3p, hsa-miR-4753-3p, hsa-miR-4757-5p, hsa-miR-4768-5p, hsa-miR-5089-5p, hsa-miR-5589-5p, hsa-miR-6086, hsa-miR-610, hsa-miR-619-5p, hsa-miR-6499-3p, hsa-miR-650, hsa-miR-6506-5p, hsa-miR-6511a-5p, hsa-miR-6516-5p,
hsa-miR-665, hsa-miR-670-5p, hsa-miR-6744-3p, hsa-miR-6790-3p, hsa-miR-6813-3p, hsa-miR-6821-3p, hsa-miR-6833-3p, hsa-miR-6840-3p, hsa-miR-6843-3p, hsa-miR-6848-3p, hsa-miR-6878-3p, hsa-miR-7702, hsa-miR-7977, hsa-miR-8079
